# ZNF577 (zinc finger protein 577)

Organism: Homo sapiens
Source: ChEA3 tissue library, liver
Content: genes co-expressed with the factor in samples of this tissue

Co-expressed genes (300):
AC074141.1, CTD-2027I19.2, ZNF418, HYDIN2, TPM3P7, PARD3B, RP11-759A9.2, ZNF84, BNIP3P27, CTA-313A17.2, CCDC150, KCTD9P5, AC009948.7, RPS20P1, TPT1P8, AC012066.1, NIP7P2, RPL23AP35, UBN2, GTF3AP5, YBX1P8, TAS2R39, RBM33, CTAGE12P, SPDYE4,
IFNWP15, SETP21, AC013410.1, CTD-2535L24.2, AC018442.1, BAZ2B, RP11-50B3.1, MTCO1P30, RP11-546M4.1, RP4-669B10.6, RPL23AP29, CCT7P2, RP11-107C10.1, AC007041.2, MTHFD2P6, AC017028.1, COX5BP3, THAP12P4, RP11-520B13.8, RPL7P14, DDX3P2, ALDH7A1P2, SPCS2P3, SPATA31D5P, CTC-559E9.9,
CTC-471F3.5, ZNF507, RP11-109M19.4, PPATP1, OR1L6, RP11-174O3.4, RP1-96H9.5, ZNF514, HMGN1P12, SPATA31H1, RPL6P2, RP11-307E17.9, AC138645.2, AC007386.3, RPL5P16, HMGN1P28, MKRN5P, RPL23AP90, GJA1P1, FIGN, RP11-393N21.1, PPP2R2DP1, RP11-792A8.1, ENPP7P14, VDAC1P13,
RIMKLBP1, PMFBP1, MSTN, PHB1P6, SIAE, ZNF705D, AC073150.6, AC006960.5, AC003006.7, CTBP2P7, RSPH6A, NKD1, RPS3P7, RP11-159H10.1, RP11-109L13.5, AC104058.1, RP11-731D1.3, ZNF224, OR2AE1, RP11-290L7.3, UGT1A12P, RP11-263I1.1, NFAT5, RP11-674I16.1, AC004945.1,
VPS54, PJVK, ZNF502, SF3B1, TMEM252, ERICH3, AC074141.3, NR2C1, CTC-398G3.6, AC009303.3, EEF1A1P5, INO80D, RP11-142I2.1, AC019097.7, RP11-525G12.1, WDR59, BRWD1, SEPTIN10P1, SDHDP2, ATP5MC1P3, AC017079.3, BRAF, RPS6P22, RNF146, ZNF594,
AC018892.9, PRELID2P1, RP11-374M1.10, ZNF667, COBLL1, RP11-777B9.5, AC005488.11, RP11-241F15.5, GAPDHP47, AC006355.3, RP3-400B16.2, AC073109.2, NT5C1B-RDH14, MTCO1P31, PTMAP1, MTCO1P1, NANOGP4, HRC, GPRASP1, ZNF649, CTD-2007H13.1, RPL35P3, RPL5P7, GS1-124K5.2, TSGA10,
TRMT13, MORF4L1P5, SH3D19, GS1-124K5.9, CNOT6L, PSMC1P9, POLHP1, CNN2P6, OR5AW1P, SRP68P1, C6orf163, TBCK, ZNF329, GREB1, MTRNR2L7, RP5-972B16.2, ATP5PDP2, PNISR, CTD-3199J23.6, RPL5P14, RP4-733B9.1, RP11-329J18.4, KRIT1, AC109829.1, ZNF135,
RP13-254B10.1, RP11-47I22.4, NPIPB9, LUC7L3, RP11-536C10.3, RP11-614F17.1, ZNF704, KATNBL1P6, PEG3, COL11A2, CATSPERT, SMARCE1P1, TNRC6A, MSANTD2, SETP12, REV1, UTRN, HYDIN, ZNF331, RP11-74E24.2, CLDN24, RP11-995C19.2, TMEM132C, VTI1BP2, ZNF10,
ZNF606, POGZ, ZFHX4, RPL12P10, ZNF225, RP11-144C15.1, KLKP1, ZNF251, IFNNP, CDK13, ZNF721, ZNF671, AC004854.5, RP11-265B8.5, MAGI3, ZNF781, RP11-798G7.4, RP11-844P9.4, DCHS2, GTF2IP14, ZNF789, DDX50P1, ZNF559, FRRS1L, NPM1P40,
PPP1R21, ASTN2, SERPINI2, ZNF841, AC008069.2, NPM1P13, SPOCK3, RP11-1084J3.3, RP11-274B21.4, TIA1, VN1R80P, RP11-102M11.1, ATP6V0E1P1, GSDMB, PRAMEF19, CHD9, RPL7AP10, LL0XNC01-39B3.1, ZNF782, RP11-433P17.1, MTND6P15, AKAP9, ZNF235, ZFP14, CTB-79E8.3,
OVOL3, CDC42EP3P1, RP11-443F16.1, RP5-1147A1.1, CCDC144A, ZNF266, CTC-563A5.4, SPDYE10, PDCL3P5, PGM5P2, CREBBP, DMTF1, ZBTB5, CTD-2553L13.7, SKINT1L, PAXBP1, RP11-12A20.10, FSIP2, RBBP6, ZNF585A, AC009977.1, EP400P1, RP11-30B1.1, RBM6, AC098831.4,
CTC-448F2.6, ZNF548, CTNNA2, VPS13B, AC013410.2, AC064836.3, SHPRH, OR7E128P, ZNF776, SP3, RELN, RCOR3, RP11-476C8.2, AHSA2P, RP11-456P18.2, NXPH3, PHF2, ZNF12, FGF20, NLRP14, AC016831.6, GCSHP4, PGAP1, OSTCP1, ZNF91
